# Pad5 neuroblast

Organism: Drosophila melanogaster
Source: Alliance of Genome Resources curated wild-type expression

Neuroblast 5 of the dorsal anterior protocerebrum.

Genes expressed here (1):
- tll (tailless): (embryonic stage 11, in situ reporter) PMID:12835380

Identifier: FBbt:00005846
Parent terms: is a dorsal anterior protocerebral neuroblast
